# sugar transmembrane transporter activity

Organism: Mus musculus
Source: miEAA, miRPathDB GO Molecular function mature

microRNAs (2):
- mmu-miR-141-3p
- mmu-miR-200a-3p
